Organism: Aspergillus nidulans FGSC A4
Source: Gene Ontology annotations
Aspect: biological process
Evidence codes: IBA biological aspect of ancestor; IEA electronic annotation; IMP mutant phenotype

Genes annotated directly (4):
- pdx1 (protein pdhX): involved in, IBA; IEA
- ANIA_09403 (pyruvate dehydrogenase (acetyl-transferring) subunit E1 beta): involved in, IMP PMID:7028719; IBA; IEA
- ANIA_06708 (dihydrolipoyllysine-residue acetyltransferase pdhA): involved in, IBA; IEA
- ANIA_05162 (pyruvate dehydrogenase (acetyl-transferring) subunit E1 alpha pdhB): involved in, IBA; IEA

GO term: pyruvate decarboxylation to acetyl-CoA
The chemical reactions and pathways resulting in the formation of acetyl-CoA from pyruvate.  In most organisms, this pathway links glycolysis to the TCA cycle, by a series of three reactions carried out by a multisubunit complex called the 'pyruvate dehydrogenase complex', even though pyruvate dehydrogenase activity describes only one of those reactions. The combination of the three reactions can be summarized as: pyruvate + coenzyme A + NAD+ -> acetyl-CoA + CO2 + NADH.
Identifier: GO:0006086
Synonyms: acetyl-CoA anabolism from pyruvate; acetyl-CoA biosynthetic process from pyruvate; acetyl-CoA formation from pyruvate; acetyl-CoA synthesis from pyruvate; oxidative decarboxylation of pyruvate; pyruvate dehydrogenase pathway
Parent terms: is a acetyl-CoA biosynthetic process; is a pyruvate metabolic process; part of aerobic respiration
